AZAKENPAULLONE
Homo sapiens, Probes & Drugs

Targets (18):
- ABL1 (ABL proto-oncogene 1, non-receptor tyrosine kinase): biochemical pActivity 6.2
- CCNA1 (cyclin A1): biochemical pActivity 5.7
- CCNA2 (cyclin A2): biochemical pActivity 5.7
- CCNB1 (cyclin B1): biochemical pActivity 5.7
- CCNB2 (cyclin B2): biochemical pActivity 5.7
- CCNB3 (cyclin B3): biochemical pActivity 5.7
- CDK1 (cyclin dependent kinase 1): biochemical pActivity 5.7
- CDK2 (cyclin dependent kinase 2): biochemical pActivity 6.3
- CDK5 (cyclin dependent kinase 5): biochemical pActivity 5.38
- CDK5R1 (cyclin dependent kinase 5 regulatory subunit 1): biochemical pActivity 5.38
- CSNK2A1 (casein kinase 2 alpha 1): biochemical pActivity 5.6
- DYRK1A (dual specificity tyrosine phosphorylation regulated kinase 1A): biochemical pActivity 5.3
- FLT4 (fms related receptor tyrosine kinase 4): biochemical pActivity 5.4
- FYN (FYN proto-oncogene, Src family tyrosine kinase): biochemical pActivity 7.0
- GSK3A (glycogen synthase kinase 3 alpha): biochemical pActivity 7.75
- GSK3B (glycogen synthase kinase 3 beta): inhibitor; biochemical pActivity 7.74; cellular pActivity 8.4
- LCK (LCK proto-oncogene, Src family tyrosine kinase): biochemical pActivity 6.2
- PIM1 (Pim-1 proto-oncogene, serine/threonine kinase): biochemical pActivity 5.2
